Disease: Catifa syndrome
Species: Homo sapiens
Database: GenCC gene-disease validity submissions
Identifier: MONDO:0032901

Genes (1):
- RIC1 (RIC1 partner of RAB6A GEF complex): limited (autosomal recessive, Ambry Genetics); moderate (autosomal recessive, PanelApp Australia) PMID:31932796 PMID:36493769
